Organism: Mus musculus
Source: Enrichr library Allen Brain Atlas
Set type: genes expressed above or below the brain average in a brain structure
Resource: http://www.brain-map.org/

Up-regulated or higher (301):
Selp, Sox9, Cd79b, Mitf, Gngt1, Ankrd1, Msl3, Npc1l1, Pitpnm3, Upf3b, Llph, Icam1, Mettl27, Dlx2, Tph1, Cpsf4, Neil2, Nhlrc3, Tnfrsf8, Rusc1, Myo1g, Ankrd23, Rac2, Spag11b, Dll1,
MAGEA11, Dmrta1, Spata16, Ydjc, Fcrla, Lama3, Ezh2, Nav1, Clvs1, Pygl, Kank1, Sox4, Lypd5, Insyn2a, Igsf3, Pcdhb5, Cyp20a1, Abt1, Efna4, Sart1, Ankrd42, Cpsf4l, Cep170, Slc22a14, Tmprss15,
ZNF799, Gatc, C2ORF73, Snai3, Sec61b, Ift74, Bend7, Gpr50, Dclre1c, Epo, Efcab5, Ubd, Ciao2a, Dact1, Ephx2, Ccdc57, Zfp503, Ankrd17, Cd163, Hadh, Slc12a9, Csn2, Gdpd4, CALML5, Prokr2,
Abcd3, Snapc2, Pcdha9, Hmcn1, Acvr2b, Slc37a1, Dcx, Hus1, Myocd, Ehmt1, Gramd2a, Ugt2a1, Kif26a, Bmp2, Nphp1, Trat1, Lrp5, Mdh1b, Il6, Agbl3, Fam20c, Fgfrl1, Tfpi2, Tbpl2, Rab31,
Il1rn, Tab1, Tgm6, Adra1a, Bub1b, Agbl2, Sema3a, Slco4c1, Apold1, Tmem40, Zfp689, Sarnp, Tnfrsf19, Sertad4, Zscan12, Gp1bb, Bard1, Caps2, Rab8a, Rinl, Rbm44, Nup205, Nup107, Map3k1, Col24a1,
Frzb, Tlr2, Pcdhga9, Nmb, C1qtnf6, Tnf, Metap1d, Ube2e3, Mms19, Smyd1, Cr2, Rad17, Dock2, Filip1l, Ctnna3, Cdhr1, Epha3, CXORF23, Rnasel, Vsig2, Adamts19, Amigo1, C15ORF39, Tmod3, Zkscan5,
Syt10, Npffr2, Tbx6, Chic2, Nedd9, Ncapg2, Cimap1c, Heyl, Arid1a, Ppfibp1, Gpr19, Aipl1, Capn10, Ipo13, Med11, Nfatc3, Rgr, Lrch2, Pcdha11, Dntt, Gli1, Plin1, Alx4, C11ORF96, Top2b,
Apc, Gata1, Mxd3, Gng4, Srms, Pcdhga10, Dpp4, Ablim3, Cd300ld, Lgr6, Gnrh1, VN1R4, Sall1, Bpifa2, Cpa6, Cacna2d4, Lcor, Pdlim5, Crx, Gcnt1, Fgf4, Pax6, Pcdha4, Phf2, Lrfn3,
Gabrr1, Prdm1, Gpsm1, Sack1b, Sntg2, Bpifb6, Map3k10, Aldob, Slc22a3, Vipr2, Tbc1d21, Eomes, Il1b, Zfp516, Tm7sf3, Polr2c, Rfx1, Tbx21, Scgn, Ctbp2, Capn6, Kcnk5, Ppm1j, C11ORF85, Irf8,
Lmln, CYP21A2, Eya3, Clca2, Trpm1, Ghdc, Il20rb, Tnfaip8, Art1, Abcb7, Pusl1, Uxt, Lgr5, Dock5, Radil, Sema4d, Pou3f4, Mapkbp1, Hey2, ZNF205, Uba7, Qrfp, Ano6, Paox, Htr7,
Stxbp3, Bmp10, Ms4a13, Marveld2, Alox15, Sfmbt1, Pbx3, Kcnb2, Ube2e1, Rad51c, Mtor, Snapc5, Sp8, Abcb11, Smarcad1, Hpse, Pelo, Fst, Zbtb12, Fam184a, Cacng5, Cyp8b1, Slc35f2, Slc12a1, Serinc5,
Trp53inp1, Atad2, Inhba, Csdc2, Fbxl7, Zfp287, ZNF595, C3ORF17, Rasa2, Ift27, CXORF66, Ikzf4, Pcdha10, Cemip2, Smarca4, Alx3, Ppara, Kank3, Entpd8, Adamts5, Kdelr2, Cd300c, Lrrc55, Eapp, Saxo1,
C10ORF2

Down-regulated or lower (300):
A1bg, Abhd14b, Abhd15, Acp2, Acsl1, ACSM2A, Acsm3, Adam23, Adamts2, Adamts3, Agrn, Ak8, Aldh1l1, Anapc4, Ankmy2, Ankrd24, Anxa9, Arl6ip5, Armc9, Asgr1, Tat, Atg4b, Atl3, Atp5if1, Atp5mc3,
Atp5po, B3galt5, Bend6, Blmh, Bloc1s1, Brd8, C21ORF59, Cacna2d3, Card9, Carmil3, Ccdc136, Ccdc137, Ccdc63, Cd1d1, Chrna4, Ciao1, Clca1, Cldn11, Clic6, Cmtm4, Cnr1, Col15a1, Commd5, Cox7a2l, Creb3l1,
Crlf2, Csta1, Ctps1, Cyp26a1, Cyp26b1, Dbp, Dctd, Dctn2, Dgkq, Dnai7, Dnajb12, Dnali1, Dus1l, E2f6, Eef1g, Eef2, Efemp2, Eif2b2, Eif4a3, Elmod1, Emcn, Eml2, Eml6, Endod1, Entpd3,
Entpd6, Entrep1, Ephb2, Ephb4, Erp44, Etfa, Ets1, Exosc4, Fam149a, Fam199x, Fam20b, Fam98c, Fbln1, Fgl1, fh, Flt3, Flywch2, Fnta, Foxb1, Foxl1, Fstl1, Fzr1, Gas1, Gast, Gfi1b,
Gmfb, Gnas, Gnpat, Gpr108, Gpr137, Gps1, Grin3a, Gss, Hapln4, Haus8, Hax1, Hcn2, Hcrtr1, Hes7, Hgsnat, Hinfp, Hmox2, Hmx3, Hnf1b, Hoxd9, Hspb7, Htr1b, Htr2c, Il33, Ina,
Inpp5f, Insl5, Irf9, Irx1, Jund, Kcnab1, Kcne2, KIAA0020, Kif15, Klc2, Klf7, Klhdc10, Kndc1, Lamtor2, Ldlr, Ldoc1, Lmbr1l, LOC100130301, Lonp2, Lrpprc, Lynx1, Maea, Mafk, Magee1, Magel2,
Mapk9, Marchf2, Mark4, Mcrip2, Mdh2, Med27, Med31, Mfsd6, Mid1, Mif, Mobp, Mpnd, Mrap2, Mrpl35, Mrps31, Mrps35, Mtmr10, Myh14, Myo1c, Nap1l2, Nat8, Ndn, Ndufa6, Ndufb8, Ndufs8,
Ndufv2, Nefh, Nefl, Nfkbie, Nit2, Nop16, Nr3c1, Nt5m, Nts, Nudc, Nup43, Nutf2, Ogfod1, Olfml2b, Omg, Or4d5, Orc3, Padi6, Pafah1b1, Pak3, Pam16, Pdcl3, Pdk3, Pdlim2, Pgm2l1,
Phospho2, Picalm, Pir, Plaat3, Pllp, Pnpla2, Pnpo, Poglut1, Polr2m, Ppp1r3a, Prdx5, Psmc1, Psmd4, Pvalb, Pycr3, Qdpr, Rab27b, Rabl2, Rap1gap, Rcan3, Rec8, Reep5, Rela, Resp18, Rgs14,
Rhod, Ripply3, Rnf115, Rnf14, Rnf144b, Rpl13a, Rpl24, Rpl26, Rpp40, Rps24, Rps25, Rps7, Rps8, Sdk1, Septin10, Sirt3, Slbp, Slc11a2, Slc16a14, Slc24a2, Slc25a33, Slc29a1, Slc35b2, Slc39a14, Slc43a1,
Slc4a2, Slco4a1, Slit2, Smarca2, Sncg, Sntn, Specc1, Spint1, Sst, Stard10, Stmn3, Stmn4, Stx18, Suclg1, Surf6, Syngr3, Syt2, Taar5, Taf13, Tbc1d7, Tbrg4, Telo2, Tm2d3, Tmbim6, Tmeff1,
Tmem186, Tmem219, Tmem50b, Tmem53, Tmprss4, Tnfrsf12a, Tppp3, Trim28, Trim42, Ttll3, Ube2v1, Utp6, Vmo1, Washc1, Wnt1, Yipf2, Yipf3, Ywhah, Ywhaq, Ywhaz, Zdhhc20, Zfp263, Zfp521, Zfyve19, Zswim1

Gene list: AOB, glomerular layer
